Organism: Homo sapiens
Source: Enrichr library Rummagene transcription factors
Set type: gene sets mined from supplementary tables of open-access papers
Resource: https://rummagene.com/

Genes (33):
- AKT1 (AKT serine/threonine kinase 1)
- ATN1 (atrophin 1)
- BRCA1 (BRCA1 DNA repair associated)
- CBFB (core-binding factor subunit beta)
- CDH1 (cadherin 1)
- CDK12 (cyclin dependent kinase 12)
- CDKN1B (cyclin dependent kinase inhibitor 1B)
- CDKN2A (cyclin dependent kinase inhibitor 2A)
- CTCF (CCCTC-binding factor)
- DGKG (diacylglycerol kinase gamma)
- ERBB2 (erb-b2 receptor tyrosine kinase 2)
- FOXA1 (forkhead box A1)
- GATA3 (GATA binding protein 3)
- KCNB2 (potassium voltage-gated channel subfamily B member 2)
- KMT2C (lysine methyltransferase 2C)
- KRAS (KRas proto-oncogene, GTPase)
- MAP2K4 (mitogen-activated protein kinase kinase 4)
- MAP3K1 (mitogen-activated protein kinase kinase kinase 1)
- MED23 (mediator complex subunit 23)
- MYB (MYB proto-oncogene, transcription factor)
- NCOR1 (nuclear receptor corepressor 1)
- PIK3CA (phosphatidylinositol-4,5-bisphosphate 3-kinase catalytic subunit alpha)
- PTEN (phosphatase and tensin homolog)
- PTPN22 (protein tyrosine phosphatase non-receptor type 22)
- PTPRD (protein tyrosine phosphatase receptor type D)
- RB1 (RB transcriptional corepressor 1)
- RUNX1 (RUNX family transcription factor 1)
- SF3B1 (splicing factor 3b subunit 1)
- SRPRA (SRP receptor subunit alpha)
- TBL1XR1 (TBL1X/Y related 1)
- TP53 (tumor protein p53)
- USH2A (usherin)
- ZFP36L1 (ZFP36 like 1 zinc finger CCCH-type)

Gene set: PMC5748209-pnas.1714877115.sd01.xlsx-F ESR1 normalized-alteredGene ESR1
Study: PMC5748209
